Organism: Gallus gallus
Source: Gene Ontology annotations
Aspect: molecular function
Evidence codes: IBA biological aspect of ancestor; IEA electronic annotation; ISS sequence or structural similarity

Genes annotated directly (4):
- BMP2K (BMP2 inducible kinase): enables, IBA; IEA
- PPP1R12A: enables, IEA; ISS
- PPP1R12B: enables, IEA
- SBF2 (SET binding factor 2): enables, IEA

Further genes annotated to more specific terms (70):
- A0A8V0XYB6
- A0A8V1A9Q8
- A0A8V1AJI2
- AMBRA1
- ANKRD28 (ankyrin repeat domain 28)
- ANP32E (acidic nuclear phosphoprotein 32 family member E)
- ARPP19 (cAMP regulated phosphoprotein 19)
- B3GAT3 (beta-1,3-glucuronyltransferase 3)
- BMP2 (bone morphogenetic protein 2)
- CALM1 (calmodulin 1)
- CIP2A (cellular inhibitor of PP2A)
- CRY2
- CSNK2A1 (casein kinase 2 alpha 1)
- CTNND1 (catenin delta 1)
- ENSA (endosulfine alpha)
- GNA12 (G protein subunit alpha 12)
- HSP90AB1 (heat shock protein 90 alpha family class B member 1)
- HSP90B1 (heat shock protein 90 beta family member 1)
- IGBP1 (immunoglobulin (CD79A) binding protein 1)
- ITGA1 (integrin subunit alpha 1)
- LGALS3 (galectin 3)
- LMTK2 (lemur tyrosine kinase 2)
- MYOZ1 (myozenin 1)
- PABIR1 (PABIR family member 3)
- PABIR2 (family with sequence similarity 122A)
- PHACTR1
- PHACTR2
- PHACTR3
- PHACTR4
- PPME1
- PPP1R14C
- PPP1R14D
- PPP1R16B
- PPP1R17
- PPP1R1A
- PPP1R1B
- PPP1R1C
- PPP1R2
- PPP1R7
- PPP1R8
- PPP2R2A
- PPP2R2B
- PPP2R2C
- PPP2R2D
- PPP2R3A
- PPP2R3B
- PPP2R5A
- PPP2R5C
- PPP2R5D
- PPP2R5E
- PPP3R1
- PPP4R1
- PPP4R1L
- PPP4R2
- PPP4R3A
- PPP4R3B
- PPP4R4
- PPP6R2
- PPP6R3
- PTPA
- RCAN1
- RCAN3 (RCAN family member 3)
- SLC39A10 (solute carrier family 39 member 10)
- STYX (serine/threonine/tyrosine interacting protein)
- TESC (tescalcin)
- TIPRL
- URI1 (URI1 prefoldin like chaperone)
- VCAN (versican)
- WBP11 (WW domain binding protein 11)
- YWHAB (tyrosine 3-monooxygenase/tryptophan 5-monooxygenase activation protein beta)

GO term: phosphatase regulator activity
Binds to and modulates the activity of a phosphatase, an enzyme which catalyzes of the removal of a phosphate group from a substrate molecule.
Identifier: GO:0019208
Parent terms: is a enzyme regulator activity
Child terms with annotated genes: phosphatase activator activity (18); phosphatase inhibitor activity (33); protein phosphatase regulator activity (64)
